Gene list: DNA Damage/Telomere Stress Induced Senescence R-HSA-2559586
Species: Homo sapiens
Database: Enrichr library Reactome 2022
Set type: genes taking part in a curated pathway
Resource: https://reactome.org/download-data

Genes (61):
EP400, HMGA2, H1-0, H2AZ2, H2BC1, ASF1A, CCNA1, TERF2IP, UBN1, H2BC13, H2BC9, H2AJ, H2BC12L, TERF1, H2BC21, H2AZ1, H2AC14, CDK2, H2BC12, KAT5, H2BC15, H2AB1, H2BC26, H2AC4, ARTN,
RB1, H2BC4, H2BC3, TINF2, ACD, TERF2, H2BC14, HMGA1, H2AX, H2BC17, CCNE1, HIRA, POT1, CCNE2, H1-3, ATM, H3-4, H4C15, CDKN1A, H1-2, H2AC19, H2BC5, H2AC7, H1-4, TP53,
H1-1, CCNA2, MRE11, H2AC6, RAD50, LMNB1, CABIN1, H2AC20, H2BC11, CDKN1B, H1-5
